GO term: cytolysis in another organism
Species: Gallus gallus
Database: Gene Ontology annotations
Description: The killing by an organism of a cell in another organism by means of the rupture of cell membranes and the loss of cytoplasm.
Identifier: GO:0051715
Synonyms: cytolysis in other organism; cytolysis of cells of another organism
Parent terms: is a cytolysis; is a killing of cells of another organism
Aspect: biological process
Evidence codes: IEA electronic annotation

Genes annotated directly (1):
- LOC101748084 (natterin-3-like): involved in, IEA
